Organism: Homo sapiens
Source: ChEA3 tissue library, other lower GI
Content: genes co-expressed with the factor in samples of this tissue

Co-expressed genes (300):
SLC35E3 C5AR2 METTL21A ZNF283 ORC6 ZNF791 MPV17L YIPF4 ZNF382 PGBD4 DUSP28 TRIM73 CICP27 RP11-346I3.2 RPL32P3 PHACTR4 SRGAP3 LYPD5 CACNA1A CDK11A ZNF26 EFCAB11 ZNF793 AC110926.4 MAGI1
ZNF713 TADA2A PAAF1 ZKSCAN3 GIGYF2 C2CD3 ZNF556 TRIM72 WHAMM UPF2 FBXL20 SNX29P2 CCDC90B RASEF OR7E94P CFAP251 CFAP97D1 C15orf40 POLR2J3 GOSR1 AC073109.2 AK7 CNOT10 FAM227A TMPRSS3
KBTBD12 ZNF70 AP006285.1 AP006285.2 ART3 METTL2B MEMO1 ZNF329 DRAXIN POLB SCRG1 ZNF8 WDR76 MTO1 TAF1D TMEM105 ADGRD2 ZNF774 MRPS17P1 CTD-2521M24.4 ZBTB25 SSTR2 CHD6 SPRYD4 GDPGP1
RP11-383F6.1 RPS6KA5 HNRNPA1P54 ZBTB8B DNAAF1 MEIOC USP8 SGO2 ATXN2 RP11-307A17.2 DYNC2I1 PIDD1 CRPPA PLIN5 MPHOSPH8 IFT54 GARRE1 VASH2 AC074019.2 ARHGEF35 EXPH5 NEK8 EFCAB12 CHST12 ATAD3C
DYNC1I2 ZNF483 DDX46 LYRM7 SERPINB10 HINT3 HSPA4L ARL17B POLR1C NSRP1 LARP1B GEMIN6 CFAP221 ZRSR2 SLC25A33 ERICH1 ANKRD36 CNR2 AGBL4 ZNF620 ZNF383 STPG1 SYTL1 RNFT2 HCAR1
HOGA1 ANAPC16 DDX10 MCPH1 CEP104 HELB RNPC3 GALR1 SRP19 TRAPPC2 LDHAL6A VPS53 C1orf167 BCAS4 CCDC122 TMEM78 NEK5 XPNPEP3 LRTOMT AC073065.3 POLA2 KCNG4 PTPN2 RBFOX3 TBCCD1
MCF2L2 AP003068.18 MEFV ZNF611 ZNF567 TTYH1 SPATA31C1 MTRNR2L4 KIF6 AC069542.1 ZSCAN5A TATDN3 GCC1 LINC02210 DOC2A ZNF600 HINFP CCR4 RFC1 SCAND2P ACBD7 CD200 HMGB1P5 DOCK8-AS1 FAM133B
TNFRSF9 RP11-192H23.4 WDR62 RP11-570L14.1 SYAP1 NUGGC KIR3DX1 STMND1 BBOF1 FBXO36 PCDHB1 SLC36A2 PCNX2 OPA3 AHI1 ZMYND8 TMEM116 SRRM1 EXOSC6 NRDE2 MTRFR LIN28A RP11-10O17.1 RAB36 POLR1G
GTF2IRD2 LRCH3 ZBTB8A RPS20P22 MSANTD1 F2RL3 AC025335.1 ZNF431 CYP1A2 NUBPL C17orf75 CTB-167G5.6 NSUN4 SMARCC1 RHEX PSPN ALG11 CCDC30 NANOG ELOCP33 DNAL1 SPICE1 KIAA1958 AK9 PRP4K
TUBD1 RHD DZANK1 DNMT1 APOBEC3A ARHGAP8 PAX2 MYT1L CWF19L2 EIF5B KIAA2012 CHRNA6 CCL16 RASGRP3 SNX22 TMEM266 AP4S1 SRGAP1 HYKK DHFR2 SHC1P2 STRIP2 TRIM41 RCC2P6 WDR31
ANKRD36B BDP1 KCNK6 SLC13A5 AL365202.1 TANGO2 ZNF506 RSPH3 CLIP1 ZNF875 SLC26A8 METAP2 RPL21P135 ZNF7 PRRC2C FHAD1 WDR90 CMB9-22P13.1 UNC13C E2F3P2 CABYR FUT1 ARB2A CTRC RSRC2
CSPP1 KNOP1 PRXL2C GFOD2 CTB-134H23.3 HEBP2 ZNF814 CYP3A43 ZNF396 FAM221A LRRFIP1 MORN3 P2RX5-TAX1BP3 TMEM213 DCDC1 GLB1L3 CCDC163 TAF8 ZNF557 LRRC57 ANKRD62 BEST1 TSLIG3C UIMC1 DHODH

Transcription factor: ZFP42 (ZFP42 zinc finger protein)
